# nuclear envelope lumen

Organism: Homo sapiens
Source: Harmonizome dataset COMPARTMENTS Curated Protein Localization Evidence Scores
Set type: cellular component
Association: protein-cellular component associations by integrating evidence from manual literature curation
Measurement: association by literature curation

The region between the two lipid bilayers of the nuclear envelope; 20-40 nm wide. (Gene Ontology, GO_0005641)

Genes (9):
- ALOX5 (arachidonate 5-lipoxygenase)
- TUBB (tubulin beta class I)
- APP (amyloid beta precursor protein)
- SORL1 (sortilin related receptor 1)
- IGF2R (insulin like growth factor 2 receptor)
- PLAAT1 (phospholipase A and acyltransferase 1)
- CACYBP (calcyclin binding protein)
- BCHE (butyrylcholinesterase)
- PTGES (prostaglandin E synthase)
